Organism: Danio rerio
Source: Alliance of Genome Resources curated wild-type expression
Aspect: zebrafish anatomy

Genes expressed here (1):
- fzd9b (frizzled class receptor 9b): (Adult, RNA in situ) PMID:41582707

Structure: nephrogenic mesenchyme stem cell
Identifier: ZFA:0009187
Synonyms: nephrogenic mesenchyme stem cells
Parent terms: is a anatomical entity; is a multi fate stem cell
